# Alzheimer's disease 18

Organism: Drosophila melanogaster
Source: Alliance of Genome Resources disease annotations
Evidence codes: IEA electronic annotation

An Alzheimer's disease that has material basis in a mutation in the ADAM10 gene on chromosome 15q21.

Associated genes (2):
- Kul (Kuzbanian-like): implicated via orthology, IEA based on ADAM10 (Hsa)
- kuz (kuzbanian): implicated, CEA (P{UAS-kuz.F}unspecified) PMID:29478851 | implicated via orthology, IEA based on ADAM10 (Hsa)

Identifier: DOID:0110050
Synonyms: AD18; Alzheimer's disease 18, late onset; Alzheimer disease 18; late-onset Alzheimer disease-18
Parent terms: is a monogenic disease; is a Alzheimer's disease
